HPF1 (Homo sapiens): relations recorded in curated interaction databases

HPF1 interacts with DSCR9 (IntAct) [PMID 35914814]; EIF6 (BioGRID/HPRD) [PMID 16169070]; EMX2 (BioGRID) [PMID 33961781]; FBXO7 (BioGRID) [PMID 27503909]; FGB (BioGRID) [PMID 33961781]; GMPPB (BioGRID) [PMID 26344197]; H1-0 (BioGRID) [PMID 28190768]; H1-5 (BioGRID) [PMID 27067600, 28190768]; H2AC20 (BioGRID) [PMID 27067600]; H2BC10 (BioGRID) [PMID 28190768]; H2BC21 (BioGRID) [PMID 27067600]; H2BC4 (BioGRID) [PMID 28190768]; H2BC6 (BioGRID) [PMID 28190768]; H2BC7 (BioGRID) [PMID 28190768]; H2BC8 (BioGRID) [PMID 28190768]; H3-3A (BioGRID) [PMID 28190768]; H3-3B (BioGRID) [PMID 28190768]; H3-4 (BioGRID) [PMID 27067600, 28190768]; H3C1 (BioGRID) [PMID 28190768]; H3C10 (BioGRID) [PMID 28190768]; H3C11 (BioGRID) [PMID 28190768]; H3C12 (BioGRID) [PMID 28190768]; H3C2 (BioGRID) [PMID 28190768]; H3C3 (BioGRID) [PMID 28190768]; H3C4 (BioGRID) [PMID 28190768].
HPF1 interacts with H3C6 (BioGRID) [PMID 28190768]; H3C7 (BioGRID) [PMID 28190768]; H3C8 (BioGRID) [PMID 28190768]; H4C1 (BioGRID) [PMID 27067600]; H4C11 (BioGRID) [PMID 27067600]; H4C12 (BioGRID) [PMID 27067600]; H4C13 (BioGRID) [PMID 27067600]; H4C14 (BioGRID) [PMID 27067600]; H4C15 (BioGRID) [PMID 27067600]; H4C16 (BioGRID) [PMID 27067600]; H4C2 (BioGRID) [PMID 27067600]; H4C3 (BioGRID) [PMID 27067600]; H4C4 (BioGRID) [PMID 27067600]; H4C5 (BioGRID) [PMID 27067600]; H4C6 (BioGRID) [PMID 27067600]; H4C8 (BioGRID) [PMID 27067600]; H4C9 (BioGRID) [PMID 27067600]; HMGA1 (BioGRID) [PMID 28190768]; HMGB1 (BioGRID) [PMID 28190768]; HMGN1 (BioGRID) [PMID 28190768]; HMGN2 (BioGRID) [PMID 28190768]; HMGN4 (BioGRID) [PMID 28190768]; HNF4A (BIND) [PMID 14988562]; ITGB3BP (IntAct) [PMID 16169070]; KCNJ6 (IntAct/BioGRID) [PMID 28514442, 33961781].
HPF1 interacts with MACROH2A1 (BioGRID) [PMID 27067600]; MKLN1 (IntAct/BioGRID) [PMID 28514442, 33961781]; NFKB1 (IntAct) [PMID 25609649]; NR2C2 (BioGRID) [PMID 30463901]; NTRK1 (BioGRID) [PMID 25921289]; OCIAD2 (IntAct/BioGRID) [PMID 30021884]; PARP1 (BioGRID) [PMID 27067600, 28190768]; PARP2 (BioGRID) [PMID 27067600, 28190768]; PFKM (BioGRID) [PMID 26344197]; PRKCB (IntAct/BioGRID) [PMID 31980649]; PRKN (BioGRID) [PMID 35256949]; RHOC (BioGRID) [PMID 35831314]; TFAP4 (BioGRID) [PMID 19505873]; TRIM67 (BioGRID) [PMID 36215168]; TXN (BioGRID) [PMID 26344197]; USP47 (BioGRID) [PMID 33961781]; WWOX (BioGRID) [PMID 30619736]; ZRANB1 (BioGRID) [PMID 35944360].